microbody lumen
Homo sapiens, Harmonizome dataset COMPARTMENTS Text-mining Protein Localization Evidence Scores

The volume enclosed by the membranes of a microbody. (Gene Ontology, GO_0031907)

Set type: cellular component
Association: protein-cellular component associations from automated text-mining of biomedical literature
Measurement: association by text-mining

Genes (87):
PEX14, SLC25A17, PEX1, PEX13, CAT, PEX6, PEX5, PEX19, PEX16, PEX12, PEX10, TYSND1, PEX3, PEX2, PEX7, PEX26, GNPAT, LONP2, UBE2H, ABCD3, ABCD1, UBE2D2, BAAT, ACOX1, PEX5L,
ZFAND6, HAO1, HAO2, AGXT, PXMP4, MRPL2, PER3, DDO, ACAA1, MOCS2, FRRS1L, SCP2, A4GALT, PAOX, DAO, CCDC62, NADK, ABCD2, ACAA2, ABCD4, SLC38A4, PRDX5, PGD, ALLC, HSD17B4,
RIDA, ECHS1, PGAM5, PEX11B, TMEM245, AGPS, ACOX2, KCNIP4, SRP54, DECR1, ACOX3, SLC6A1, MDH2, MDH1, ULK1, DHFR, UBE2S, PC, HSPA8, HADHB, MVK, GDA, KLK15, EHHADH, GCNT2,
G6PD, GPX2, CUL4A, TALDO1, USP9X, LDHAL6A, ADH5, GSTA3, GSTA4, GSTA2, GSTA1, HSPA4
